negative regulation of RNA splicing
Bos taurus, Gene Ontology annotations

Any process that stops, prevents, or reduces the frequency, rate or extent of RNA splicing.

Identifier: GO:0033119
Parent terms: is a negative regulation of gene expression; is a regulation of RNA splicing
Regulates: negatively regulates RNA splicing
Child terms with annotated genes: negative regulation of mRNA splicing, via spliceosome (11)
Aspect: biological process
Evidence codes: IEA electronic annotation; ISS sequence or structural similarity

Genes annotated directly (3):
- ANGEL2 (angel homolog 2): involved in, IEA; ISS
- PTBP1 (polypyrimidine tract binding protein 1): involved in, IEA
- PTBP2 (polypyrimidine tract binding protein 2): involved in, IEA

Further genes annotated to more specific terms (10):
C1QBP, PCBP4, RBM20, RBMXL2, RNPS1, SAP18, SRSF10, SRSF12, SRSF6, SRSF7
